Organism: Homo sapiens
Source: Rat Genome Database Pathway Ontology annotations
Evidence codes: IDA direct assay; ISO sequence orthology; TAS traceable author statement

Genes annotated directly (10):
- AKR1A1 (aldo-keto reductase family 1 member A1): IDA PMID:23747692
- AKR1B1 (aldo-keto reductase family 1 member B): IDA PMID:23747692
- AKR1C3 (aldo-keto reductase family 1 member C3): TAS PMID:12432932
- CBR1 (carbonyl reductase 1): TAS PMID:12432932
- HPGDS (hematopoietic prostaglandin D synthase): TAS PMID:22679221; TAS PMID:23063076
- PRXL2B (peroxiredoxin like 2B): ISO PMID:18006499
- PTGDS (prostaglandin D2 synthase): TAS PMID:22679221; TAS PMID:23063076
- PTGES (prostaglandin E synthase): TAS PMID:22679221; TAS PMID:23063076
- PTGES2 (prostaglandin E synthase 2): TAS PMID:22679221; TAS PMID:23063076
- PTGES3 (prostaglandin E synthase 3): TAS PMID:22679221; TAS PMID:23063076

Pathway: prostaglandin biosynthetic pathway
Those metabolic reactions involved in the synthesis of prostaglandins - a class of eicosanoid prostanoids with several members, exerting a range of important functions in the immune and cardiovascular systems.
Identifier: PW:0001532
Parent terms: is a prostaglandin metabolic pathway; is a prostanoid biosynthetic pathway
